Cappa
Caenorhabditis elegans, WormBase anatomy annotations

embryonic cell

Identifier: WBbt:0006664
Parent terms: is a embryonic cell

Genes expressed here (3):
- pal-1 (Homeobox protein pal-1): WBPaper00004499
- hcp-3 (Histone H3-like centromeric protein hcp-3): uncertain, WBPaper00005281
- hlh-2 (Helix-loop-helix protein hlh-2): WBPaper00002826

Genes expressed here: WBPaper00040986 (24):
alr-1, C25D7.10, C50F7.5, cdc-5L, ceh-21, ceh-41, ceh-43, dhhc-10, egl-5, elt-6, hlh-1, lin-26, mab-5, myrf-2, nfyb-1, nhr-49, R144.3, rad-54.L2, saeg-2, sup-37, swsn-7, T22C8.3, tlp-1, zip-8
